Organism: Homo sapiens
Source: GeneSigDB
Tissue: Stem Cell
Study organism: Human
Platform: Custom cDNA Array
Source paper: PMID 16014681, table21

Genes (116):
- CASP8 (caspase 8)
- FGF6 (fibroblast growth factor 6)
- MS4A1 (membrane spanning 4-domains A1)
- CD6 (CD6 molecule)
- ADRB2 (adrenoceptor beta 2)
- MSN (moesin)
- INTS6 (integrator complex subunit 6)
- IL2RG (interleukin 2 receptor subunit gamma)
- TFAP2B (transcription factor AP-2 beta)
- DLL1 (delta like canonical Notch ligand 1)
- NR3C2 (nuclear receptor subfamily 3 group C member 2)
- SERPINE1 (serpin family E member 1)
- GP9 (glycoprotein IX platelet)
- RXRG (retinoid X receptor gamma)
- PTCRA (pre T cell antigen receptor alpha)
- VIP (vasoactive intestinal peptide)
- CD59 (CD59 molecule (CD59 blood group))
- IL15 (interleukin 15)
- CDKL2 (cyclin dependent kinase like 2)
- TFAP2C (transcription factor AP-2 gamma)
- SST (somatostatin)
- ERG (ETS transcription factor ERG)
- EPHB6 (EPH receptor B6)
- NR1H3 (nuclear receptor subfamily 1 group H member 3)
- IGFBP3 (insulin like growth factor binding protein 3)
- NCOA3 (nuclear receptor coactivator 3)
- RGS4 (regulator of G protein signaling 4)
- EPHA5 (EPH receptor A5)
- CGA (glycoprotein hormones, alpha polypeptide)
- CCL20 (C-C motif chemokine ligand 20)
- LAT (linker for activation of T cells)
- HSPH1 (heat shock protein family H (Hsp110) member 1)
- SDC1 (syndecan 1)
- CD27 (CD27 molecule)
- SOS2 (SOS Ras/Rho guanine nucleotide exchange factor 2)
- PPP1CA (protein phosphatase 1 catalytic subunit alpha)
- CTNND1 (catenin delta 1)
- KHDRBS1 (KH RNA binding domain containing, signal transduction associated 1)
- CD72 (CD72 molecule)
- GAST (gastrin)
- MAP3K2 (mitogen-activated protein kinase kinase kinase 2)
- PER2 (period circadian regulator 2)
- ADAM17 (ADAM metallopeptidase domain 17)
- MYCN (MYCN proto-oncogene, bHLH transcription factor)
- HSP90AB1 (heat shock protein 90 alpha family class B member 1)
- RTKN (rhotekin)
- HSP90B1 (heat shock protein 90 beta family member 1)
- KITLG (KIT ligand)
- TGFB2 (transforming growth factor beta 2)
- IL23A (interleukin 23 subunit alpha)
- ICAM3 (intercellular adhesion molecule 3)
- MUSK (muscle associated receptor tyrosine kinase)
- CR1 (complement C3b/C4b receptor 1 (Knops blood group))
- INSR (insulin receptor)
- ATR (ATR checkpoint kinase)
- RALGDS (ral guanine nucleotide dissociation stimulator)
- IL18 (interleukin 18)
- PAX5 (paired box 5)
- CD247 (CD247 molecule)
- MMP3 (matrix metallopeptidase 3)
- CHUK (component of inhibitor of nuclear factor kappa B kinase complex)
- JAK1 (Janus kinase 1)
- CAST (calpastatin)
- IL15RA (interleukin 15 receptor subunit alpha)
- CXCL10 (C-X-C motif chemokine ligand 10)
- IRF2 (interferon regulatory factor 2)
- CD8B (CD8 subunit beta)
- IL2 (interleukin 2)
- RDX (radixin)
- AGT (angiotensinogen)
- SPN (sialophorin)
- PTPRC (protein tyrosine phosphatase receptor type C)
- CD38 (CD38 molecule)
- CCL8 (C-C motif chemokine ligand 8)
- FYB1 (FYN binding protein 1)
- BIK (BCL2 interacting killer)
- CTSG (cathepsin G)
- KIT (KIT proto-oncogene, receptor tyrosine kinase)
- RAF1 (Raf-1 proto-oncogene, serine/threonine kinase)
- CD28 (CD28 molecule)
- CD40LG (CD40 ligand)
- CD7 (CD7 molecule)
- MSTN (myostatin)
- MC4R (melanocortin 4 receptor)
- IL10 (interleukin 10)
- BRAF (B-Raf proto-oncogene, serine/threonine kinase)
- FGF1 (fibroblast growth factor 1)
- PPARG (peroxisome proliferator activated receptor gamma)
- CD5 (CD5 molecule)
- CD69 (CD69 molecule)
- TRGC1 (T cell receptor gamma constant 1)
- CD3G (CD3 gamma subunit of T-cell receptor complex)
- NFKBIA (NFKB inhibitor alpha)
- MAP2K5 (mitogen-activated protein kinase kinase 5)
- PIN1 (peptidylprolyl cis/trans isomerase, NIMA-interacting 1)
- SHB (SH2 domain containing adaptor protein B)
- FGF5 (fibroblast growth factor 5)
- F2R (coagulation factor II thrombin receptor)
- MCF2 (MCF.2 cell line derived transforming sequence)
- LTA (lymphotoxin alpha)
- CXCR4 (C-X-C motif chemokine receptor 4)
- CD46 (CD46 molecule)
- IFNGR2 (interferon gamma receptor 2)
- HSPD1 (heat shock protein family D (Hsp60) member 1)
- CD3E (CD3 epsilon subunit of T-cell receptor complex)
- AVP (arginine vasopressin)
- CCL7 (C-C motif chemokine ligand 7)
- CD74 (CD74 molecule)
- INHA (inhibin subunit alpha)
- APEX1 (apurinic/apyrimidinic endodeoxyribonuclease 1)
- SLA (Src like adaptor)
- GLI3 (GLI family zinc finger 3)
- PI4KB (phosphatidylinositol 4-kinase beta)
- FRZB (frizzled related protein)
- JUNB (JunB proto-oncogene, AP-1 transcription factor subunit)
- FURIN (furin, paired basic amino acid cleaving enzyme)

Signature: StemCell_Bohgaki05_118genes
Table 2 ÿDown regulated genes expressed in PBMC from patients with SSc at 6 months after HSCT as indicated by a cDNA array One hundred and eighteen gene expressions decreased more than 20% in all three patients with SSc treated with HSCT at 6 months after HSCT compared with before HSCT (<1 month before mobilisation) by cDNA array analysis. Changes in white blood cell and monocyte counts in PBMC from three patients with SSc treated with HSCT were from 4867 (116)/æl to 5100 (917)/æl (p = 0.5105*) and from 506 (157)/æl to 589 (44) /æl (p = 0.7106*)  respectively. *Paired t test.
